# positive regulation of CoA-transferase activity (GO:1905920)

Organism: Mus musculus
Source: miEAA, GO Annotations indirect mature

microRNAs (16):
mmu-miR-19b-3p mmu-miR-130b-3p mmu-miR-301b-3p mmu-miR-467f mmu-miR-466f-3p mmu-miR-672-3p mmu-miR-152-3p mmu-miR-669c-3p mmu-miR-148b-3p mmu-miR-466q mmu-miR-128-3p mmu-miR-301a-3p mmu-miR-130a-3p mmu-miR-3065-5p mmu-miR-19a-3p mmu-miR-148a-3p
